# ACACUUA

Organism: Rattus norvegicus
Source: miEAA, miRBase Seed family mature

microRNAs (1):
- rno-miR-216b-3p
